Organism: Canis lupus familiaris
Source: Gene Ontology annotations
Aspect: biological process
Evidence codes: IEA electronic annotation

Genes annotated directly (1):
- FERMT1 (FERM domain containing kindlin 1): involved in, IEA

GO term: negative regulation of timing of anagen
Any process that stops, prevents, or reduces the frequency, rate or extent of timing of anagen, the growth phase of the hair cycle.
Identifier: GO:0051886
Parent terms: is a negative regulation of hair follicle maturation; is a regulation of timing of anagen
Regulates: negatively regulates anagen
